microRNA: hsa-miR-155-5p (part 1 of 3)
Species: Homo sapiens
Database: DIANA-TarBase v9

Genes raised by the microRNA, by ELISA (1):
IL10

Genes raised by the microRNA, by qPCR (1):
- IL16 (interleukin 16)

Targets supported by Chimeric fragments (170):
AGPS, LONRF1, FNDC3A, CCT8, LHX2, SHCBP1, TSPYL1, RRM2B, SEC24D, DCP1A, WNK1, SLC35G1, IPO5, KIAA1586, MAP4, CDC27, PRRC1, USP45, ACTL6A, PSMD3, RBM12B, POLR3K, CYLD, GBP2, GLO1,
NUP107, RPA1, TM7SF3, MRPS5, RNF145, SETD2, ZNF281, KHDC4, ZNF804A, DYNLRB1, BTG2, FOXK2, AMER1, SON, DLG5, MYNN, TRAFD1, GTF2A2, PTPRC, USP39, FITM2, PPP1CB, RRP1B, SBNO1, PSMA4,
KHDRBS1, LAPTM5, NKAPD1, ZDHHC5, TNFAIP3, ANKRD52, H4C4, ERH, LITAF, DUSP16, GTPBP1, CENPQ, LTA, KPNB1, CSF2RB, SLC23A2, KMT2A, SECISBP2L, POU2F2, RPS14, WDR36, ATE1, UGP2, WASL, WDR45B,
IFNAR1, MS4A1, CEMIP2, MMS19, UBE2W, PBLD, STK4, LYN, KCTD10, TMEM70, SEC16A, PBK, C1QBP, CBX1, RPS19, PTPN6, WAC, COX8A, MRPL51, EIF2AK3, MTERF1, RELT, BLNK, MBTPS2, PSAP,
CPPED1, PLCL2, PFN1, DDI2, TMEM164, CLEC2B, MRPS2, TRAF6, CD164, HIRA, SRGN, ZNF562, VKORC1, SEMA7A, DDIT4, DCAF16, CCDC186, GPATCH2L, SH2B3, SRC, MRPS22, CORO1A, LRPPRC, NOL4L, EIF4G1,
RB1CC1, AASDHPPT, PHB2, CLASP1, SH3TC1, TTLL12, ARL2, ZNF518A, CDK5R1, UBE2A, DAPP1, INTS14, SERTAD3, BAHD1, PANK4, AMD1, IKZF1, HECTD1, SMARCA5, ISCU, RALA, ZNF827, KBTBD6, PPP1R2, SFMBT2,
TPCN1, TMEM131, LONRF3, SEC14L1, NAPG, ERO1A, PIP4P1, APOBEC3G, NOL7, SRSF6, UBE2K, C1D, LIX1L, ATF7IP2, LEPROT, LCP1, RPL30, CLIP1, RPL18, DPP3

Targets supported by Chimeric fragments, HITS-CLIP (4):
- ZMYND8 (zinc finger MYND-type containing 8)
- ATP11A (ATPase phospholipid transporting 11A)
- USP7 (ubiquitin specific peptidase 7)
- RMND5A (required for meiotic nuclear division 5 homolog A)

Targets supported by Chimeric fragments, HITS-CLIP, Microarrays (1):
- ARHGAP5 (Rho GTPase activating protein 5)

Targets supported by Chimeric fragments, HITS-CLIP, Microarrays, PAR-CLIP (1):
- TAOK1 (TAO kinase 1)

Targets supported by Chimeric fragments, HITS-CLIP, Microarrays, PAR-CLIP, RNA-Seq (3):
ADD3, C5orf24, MARCHF6

Targets supported by Chimeric fragments, HITS-CLIP, Microarrays, PAR-CLIP, RNA-Seq, pSILAC (2):
- CKAP5 (cytoskeleton associated protein 5)
- NAA50 (N-alpha-acetyltransferase 50, NatE catalytic subunit)

Targets supported by Chimeric fragments, HITS-CLIP, Microarrays, PAR-CLIP, RNA-Seq, pSILAC, qCLASH (2):
- RCN2 (reticulocalbin 2)
- TRAM1 (translocation associated membrane protein 1)

Targets supported by Chimeric fragments, HITS-CLIP, Microarrays, PAR-CLIP, RNA-Seq, qCLASH (1):
- PPP2CB (protein phosphatase 2 catalytic subunit beta)

Targets supported by Chimeric fragments, HITS-CLIP, Microarrays, PAR-CLIP, qCLASH (1):
- SP1 (Sp1 transcription factor)

Targets supported by Chimeric fragments, HITS-CLIP, PAR-CLIP (11):
ATP5F1B, CCNT2, CREBRF, DESI1, DMTF1, EPG5, GRPEL2, KANSL1, KAT6A, RORA, SMG1

Targets supported by Chimeric fragments, HITS-CLIP, PAR-CLIP, RNA-Seq (1):
- LCOR (ligand dependent nuclear receptor corepressor)

Targets supported by Chimeric fragments, HITS-CLIP, PAR-CLIP, RNA-Seq, pSILAC (1):
LNPK

Targets supported by Chimeric fragments, HITS-CLIP, PAR-CLIP, qCLASH (5):
- RAPGEF6 (Rap guanine nucleotide exchange factor 6)
- POU2F1 (POU class 2 homeobox 1)
- NUP153 (nucleoporin 153)
- IREB2 (iron responsive element binding protein 2)
- PPP1CC (protein phosphatase 1 catalytic subunit gamma)

Targets supported by Chimeric fragments, HITS-CLIP, RNA-Seq (1):
- HSPH1 (heat shock protein family H (Hsp110) member 1)

Targets supported by Chimeric fragments, HITS-CLIP, pSILAC, qCLASH (1):
- UBR4 (ubiquitin protein ligase E3 component n-recognin 4)

Targets supported by Chimeric fragments, Luciferase Reporter Assay, Microarrays, Other, PAR-CLIP (1):
LRIF1

Targets supported by Chimeric fragments, Luciferase Reporter Assay, Microarrays, Other, PAR-CLIP, RNA-Seq (2):
- PAK2 (p21 (RAC1) activated kinase 2)
- KBTBD2 (kelch repeat and BTB domain containing 2)

Targets supported by Chimeric fragments, Luciferase Reporter Assay, Microarrays, Other, PAR-CLIP, RNA-Seq, pSILAC (1):
- LRRC59 (leucine rich repeat containing 59)

Targets supported by Chimeric fragments, Luciferase Reporter Assay, Microarrays, Other, PAR-CLIP, RNA-Seq, pSILAC, qCLASH (2):
NARS1 TRIP13

Targets supported by Chimeric fragments, Luciferase Reporter Assay, Microarrays, Other, PAR-CLIP, Western Blot (1):
- SMAD2 (SMAD family member 2)

Targets supported by Chimeric fragments, Luciferase Reporter Assay, Microarrays, Other, PAR-CLIP, pSILAC (1):
ARID2

Targets supported by Chimeric fragments, Luciferase Reporter Assay, Microarrays, PAR-CLIP, RNA-Seq, pSILAC (1):
- SMAD5 (SMAD family member 5)

Targets supported by Chimeric fragments, Luciferase Reporter Assay, Other, PAR-CLIP (2):
- PDCD4 (programmed cell death 4)
- ZNF254 (zinc finger protein 254)

Targets supported by Chimeric fragments, Luciferase Reporter Assay, Other, RNA-Seq, pSILAC (1):
PHC2

Targets supported by Chimeric fragments, Microarrays (24):
PRPF40A BICD2 KIF20A DHRS7B GSDME AKIRIN1 SLC9A7 CASP2 FBXW11 RSPRY1 TJP2 EXOSC3 HNRNPL SPOPL TUT7 EXPH5 TKT OSTC NAB1 SAE1 ARHGEF3 ZFYVE21 CORO1C PRMT1

Targets supported by Chimeric fragments, Microarrays, Other, PAR-CLIP, RNA-Seq, pSILAC (1):
- POLE3 (DNA polymerase epsilon 3, accessory subunit)

Targets supported by Chimeric fragments, Microarrays, PAR-CLIP (27):
BCL2, CD274, CDC42SE2, CHCHD10, DDX60, DENND4C, E2F7, EFCAB14, ETV3, MARCKS, MINDY2, NETO2, NFKB1, NNT, OGA, PCBP1, PDZD11, PGK1, PPP1R8, PPTC7, RIC1, RNF19A, SLC38A2, SPAG9, SPRTN,
SSH2, TIGAR

Targets supported by Chimeric fragments, Microarrays, PAR-CLIP, RNA-Seq (25):
ATP2B1, ACTR10, STYX, CDV3, CTTNBP2NL, CNIH1, NIN, ASF1A, STAT1, FOS, QSER1, ATP13A3, KIF5B, MBNL1, GOPC, ARHGAP18, CD58, SLC71A1, RFK, AFF4, LRRC58, GMNN, ZEB1, INPP5A, TNFRSF10B

Targets supported by Chimeric fragments, Microarrays, PAR-CLIP, RNA-Seq, pSILAC (6):
TXNRD1 CLIC4 EDEM3 CBFB CCT2 GNA13

Targets supported by Chimeric fragments, Microarrays, PAR-CLIP, RNA-Seq, pSILAC, qCLASH (1):
VAMP3

Targets supported by Chimeric fragments, Microarrays, PAR-CLIP, RNA-Seq, qCLASH (1):
PAPOLA

Targets supported by Chimeric fragments, Microarrays, PAR-CLIP, pSILAC (7):
- TMOD3 (tropomodulin 3)
- IGF2R (insulin like growth factor 2 receptor)
- STAT3 (signal transducer and activator of transcription 3)
- BRI3BP (BRI3 binding protein)
- ERMP1 (endoplasmic reticulum metallopeptidase 1)
- MSI2 (musashi RNA binding protein 2)
- MYO1E (myosin IE)

Targets supported by Chimeric fragments, Microarrays, PAR-CLIP, qCLASH (5):
- GNAI3 (G protein subunit alpha i3)
- GNE (glucosamine (UDP-N-acetyl)-2-epimerase/N-acetylmannosamine kinase)
- LRCH1 (leucine rich repeats and calponin homology domain containing 1)
- PPP6C (protein phosphatase 6 catalytic subunit)
- SOX9 (SRY-box transcription factor 9)

Targets supported by Chimeric fragments, Microarrays, RNA-Seq (8):
ARL2BP CANX CDC50A PAQR3 SERINC1 SMIM13 UFM1 ZMYND11

Targets supported by Chimeric fragments, Microarrays, RNA-Seq, pSILAC (2):
CALU, OXCT1

Targets supported by Chimeric fragments, Microarrays, pSILAC (1):
- PLK1 (polo like kinase 1)

Targets supported by Chimeric fragments, Microarrays, qCLASH (1):
EIF5A

Targets supported by Chimeric fragments, Other, PAR-CLIP (1):
CHD9

Targets supported by Chimeric fragments, Other, PAR-CLIP, RNA-Seq (1):
- FAM135A (family with sequence similarity 135 member A)

Targets supported by Chimeric fragments, PAR-CLIP (147):
- ADD1 (adducin 1)
- ADNP2 (ADNP homeobox 2)
- AKAP10 (A-kinase anchoring protein 10)
- ANKRD40 (ankyrin repeat domain 40)
- ARMC10 (armadillo repeat containing 10)
- ARPP19 (cAMP regulated phosphoprotein 19)
- ATAT1 (alpha tubulin acetyltransferase 1)
- ATF6 (activating transcription factor 6)
- ATF7IP (activating transcription factor 7 interacting protein)
- ATXN1 (ataxin 1)
- B4GALT6 (beta-1,4-galactosyltransferase 6)
- BAG4 (BAG cochaperone 4)
- BCL2L11 (BCL2 like 11)
- BCLAF1 (BCL2 associated transcription factor 1)
- BCLAF3 (BCLAF1 and THRAP3 family member 3)
- BIRC3 (baculoviral IAP repeat containing 3)
- BMPR2 (bone morphogenetic protein receptor type 2)
- BNIP2 (BCL2 interacting protein 2)
- BTAF1 (B-TFIID TATA-box binding protein associated factor 1)
- BTBD1 (BTB domain containing 1)
- CAMSAP2 (calmodulin regulated spectrin associated protein family member 2)
- CAP1 (cyclase associated actin cytoskeleton regulatory protein 1)
- CCDC97 (coiled-coil domain containing 97)
- CDK12 (cyclin dependent kinase 12)
- CLCC1 (chloride channel CLIC like 1)
- CLNS1A (chloride nucleotide-sensitive channel 1A)
- COPB1 (coat protein complex I subunit beta 1)
- CPEB2 (cytoplasmic polyadenylation element binding protein 2)
- DCUN1D3 (defective in cullin neddylation 1 domain containing 3)
- DICER1 (dicer 1, ribonuclease III)
- EEF2 (eukaryotic translation elongation factor 2)
- EIF2AK2 (eukaryotic translation initiation factor 2 alpha kinase 2)
- EPM2AIP1 (EPM2A interacting protein 1)
- ERGIC2 (ERGIC and golgi 2)
- F11R (F11 receptor)
- FBXW7 (F-box and WD repeat domain containing 7)
- FCHSD2 (FCH and double SH3 domains 2)
- FMR1 (fragile X messenger ribonucleoprotein 1)
- FOXJ3 (forkhead box J3)
- GPR132 (G protein-coupled receptor 132)
- H2BC10 (H2B clustered histone 10)
- HEXA (hexosaminidase subunit alpha)
- IFIT5 (interferon induced protein with tetratricopeptide repeats 5)
- IFT80 (intraflagellar transport 80)
- INSIG1 (insulin induced gene 1)
- IRF4 (interferon regulatory factor 4)
- IRF8 (interferon regulatory factor 8)
- KIF3A (kinesin family member 3A)
- KMT2C (lysine methyltransferase 2C)
- KMT2E (lysine methyltransferase 2E (inactive))
- LAMC1 (laminin subunit gamma 1)
- LATS1 (large tumor suppressor kinase 1)
- LDAH (lipid droplet associated hydrolase)
- LMBRD2 (LMBR1 domain containing 2)
- LMNB1 (lamin B1)
- LNPEP (leucyl and cystinyl aminopeptidase)
- LRRC57 (leucine rich repeat containing 57)
- LRRC8B (leucine rich repeat containing 8 VRAC subunit B)
- MED1 (mediator complex subunit 1)
- MED13 (mediator complex subunit 13)
- MED18 (mediator complex subunit 18)
- MFN1 (mitofusin 1)
- MGA (MAX dimerization protein MGA)
- MGAT3 (beta-1,4-mannosyl-glycoprotein 4-beta-N-acetylglucosaminyltransferase)
- MTFR2 (mitochondrial fission regulator 2)
- MYLIP (myosin regulatory light chain interacting protein)
- NAP1L5 (nucleosome assembly protein 1 like 5)
- NCOA2 (nuclear receptor coactivator 2)
- NFAT5 (nuclear factor of activated T cells 5)
- NSD1 (nuclear receptor binding SET domain protein 1)
- NUF2 (NUF2 component of NDC80 kinetochore complex)
- NUFIP2 (nuclear FMR1 interacting protein 2)
- NUP43 (nucleoporin 43)
- PAICS (phosphoribosylaminoimidazole carboxylase and phosphoribosylaminoimidazolesuccinocarboxamide synthase)
- PAN3 (poly(A) specific ribonuclease subunit PAN3)
- PANK3 (pantothenate kinase 3)
- PFKP (phosphofructokinase, platelet)
- PHF10 (PHD finger protein 10)
- PIAS2 (protein inhibitor of activated STAT 2)
- PLD1 (phospholipase D1)
- POLH (DNA polymerase eta)
- POLQ (DNA polymerase theta)
- PPP1R10 (protein phosphatase 1 regulatory subunit 10)
- PPP1R18 (protein phosphatase 1 regulatory subunit 18)
- PSMB4 (proteasome 20S subunit beta 4)
- PURB (purine rich element binding protein B)
- RACGAP1 (Rac GTPase activating protein 1)
- RBM26 (RNA binding motif protein 26)
- RBM47 (RNA binding motif protein 47)
- REL (REL proto-oncogene, NF-kB subunit)
- RFX5 (regulatory factor X5)
- RMC1 (regulator of MON1-CCZ1)
- RNF166 (ring finger protein 166)
- RNF168 (ring finger protein 168)
- RNF4 (ring finger protein 4)
- RPP14 (ribonuclease P/MRP subunit p14)
- S1PR1 (sphingosine-1-phosphate receptor 1)
- SCYL2 (SCY1 like pseudokinase 2)
- SEC24A (SEC24 homolog A, COPII component)
- SHFL (shiftless antiviral inhibitor of ribosomal frameshifting)
- SHOC2 (SHOC2 leucine rich repeat scaffold protein)
- SLC35A1 (solute carrier family 35 member A1)
- SNRNP200 (small nuclear ribonucleoprotein U5 subunit 200)
- SNX10 (sorting nexin 10)
- SNX29 (sorting nexin 29)
- SOCS4 (suppressor of cytokine signaling 4)
- SOS1 (SOS Ras/Rac guanine nucleotide exchange factor 1)
- SPATS2 (spermatogenesis associated serine rich 2)
- ST6GAL1 (ST6 beta-galactoside alpha-2,6-sialyltransferase 1)
- STX12 (syntaxin 12)
- SYNRG (synergin gamma)
- TBK1 (TANK binding kinase 1)
- TCF4 (transcription factor 4)
- TECPR2 (tectonin beta-propeller repeat containing 2)
- TET3 (tet methylcytosine dioxygenase 3)
- THAP1 (THAP domain containing 1)
- THOC2 (THO complex subunit 2)
- TMED10 (transmembrane p24 trafficking protein 10)
- TMEM18 (transmembrane protein 18)
- TNKS (tankyrase)
- TNRC6A (trinucleotide repeat containing adaptor 6A)
- TNRC6B (trinucleotide repeat containing adaptor 6B)
- TNRC6C (trinucleotide repeat containing adaptor 6C)
- TRIM33 (tripartite motif containing 33)
- TRIP12 (thyroid hormone receptor interactor 12)
- TSC22D2 (TSC22 domain family member 2)
- UBE3A (ubiquitin protein ligase E3A)
- UBL7 (ubiquitin like 7)
- USP14 (ubiquitin specific peptidase 14)
- USP46 (ubiquitin specific peptidase 46)
- UTRN (utrophin)
- WIPI2 (WD repeat domain, phosphoinositide interacting 2)
- XPNPEP3 (X-prolyl aminopeptidase 3)
- YTHDF3 (YTH N6-methyladenosine RNA binding protein F3)
- YWHAB (tyrosine 3-monooxygenase/tryptophan 5-monooxygenase activation protein beta)
- ZBTB11 (zinc finger and BTB domain containing 11)
- ZBTB21 (zinc finger and BTB domain containing 21)
- ZFP1 (ZFP1 zinc finger protein)
- ZFTA (zinc finger translocation associated)
- ZMPSTE24 (zinc metallopeptidase STE24)
- ZNF146 (zinc finger protein 146)
- ZNF217 (zinc finger protein 217)
- ZNF267 (zinc finger protein 267)
- ZNF292 (zinc finger protein 292)
- ZNF451 (zinc finger protein 451)
- ZNF724 (zinc finger protein 724)
- ZNF770 (zinc finger protein 770)

Targets supported by Chimeric fragments, PAR-CLIP, RNA-Seq (11):
- DDX21 (DExD-box helicase 21)
- STK17A (serine/threonine kinase 17a)
- EHD1 (EH domain containing 1)
- CDKN1B (cyclin dependent kinase inhibitor 1B)
- PMAIP1 (phorbol-12-myristate-13-acetate-induced protein 1)
- MMD (monocyte to macrophage differentiation associated)
- NFE2L2 (NFE2 like bZIP transcription factor 2)
- SLK (STE20 like kinase)
- YME1L1 (YME1 like 1 ATPase)
- CDCA7 (cell division cycle associated 7)
- ATF3 (activating transcription factor 3)

Targets supported by Chimeric fragments, PAR-CLIP, RNA-Seq, pSILAC (5):
CSE1L, DEK, EIF3A, FNDC3B, SLC1A5

Targets supported by Chimeric fragments, PAR-CLIP, RNA-Seq, pSILAC, qCLASH (3):
- ARL8B (ARF like GTPase 8B)
- DR1 (down-regulator of transcription 1)
- TNPO1 (transportin 1)

Targets supported by Chimeric fragments, PAR-CLIP, RNA-Seq, qCLASH (3):
BRWD3, UBE2V2, MDM2

Targets supported by Chimeric fragments, PAR-CLIP, Western Blot (1):
- CDKN1A (cyclin dependent kinase inhibitor 1A)

Targets supported by Chimeric fragments, PAR-CLIP, pSILAC (5):
DNMT1, GOLPH3, LUZP1, RCOR1, XPO1

Targets supported by Chimeric fragments, PAR-CLIP, qCLASH (9):
- RNF213 (ring finger protein 213)
- SLC35F5 (solute carrier family 35 member F5)
- AHSA1 (activator of HSP90 ATPase activity 1)
- LPCAT3 (lysophosphatidylcholine acyltransferase 3)
- ZC2HC1A (zinc finger C2HC-type containing 1A)
- TXNDC11 (thioredoxin domain containing 11)
- SFT2D2 (SFT2 domain containing 2)
- ZNF430 (zinc finger protein 430)
- PSMD1 (proteasome 26S subunit, non-ATPase 1)

Targets supported by Chimeric fragments, RNA-Seq (4):
- B2M (beta-2-microglobulin)
- CNOT1 (CCR4-NOT transcription complex subunit 1)
- IARS1 (isoleucyl-tRNA synthetase 1)
- STXBP5 (syntaxin binding protein 5)

Targets supported by Chimeric fragments, RNA-Seq, pSILAC (1):
- UGDH (UDP-glucose 6-dehydrogenase)

Targets supported by Chimeric fragments, RNA-Seq, qCLASH (1):
IPO7

Targets supported by Chimeric fragments, pSILAC (8):
UBE2J2, NR3C1, VANGL1, INTS8, HSPA13, FUBP1, GNPNAT1, QRICH1

Targets supported by Chimeric fragments, qCLASH (3):
H1-3, KDM6A, LSM4

Targets supported by ELISA (1):
- IL1B (interleukin 1 beta)

Targets supported by ELISA, Microarrays (1):
IL6

Targets supported by ELISA, qPCR (2):
- IL6R (interleukin 6 receptor)
- TNF (tumor necrosis factor)

Targets supported by HITS-CLIP (126):
ABCA1, ABCD2, ACVR1B, ADGRB3, AEBP1, AGAP2, ANKRD13C, APBA1, ARHGAP32, BMPR1A, BTBD8, C1QL2, CCDC91, CCSER1, CDON, CGRRF1, CHRM3, CHST10, CIP2A, CKMT2, CLASP2, CNNM1, CP, CSRP2, DCC,
DCLK2, DCTPP1, DHX57, DNAJC6, DPYSL2, EIF4E3, ELMOD1, ENSG00000264058, ENSG00000273217, ENSG00000283761, ENSG00000285839, ENSG00000288637, ENSG00000290315, EPB41L4A, EPC2, EPHA5, FAM32A, FAT3, FEZ1, FNBP4, FRY, FXYD6, GABRB2, GAREM1, GATAD2B,
GRIN2B, GRM8, HDAC3, HERC2, HOMEZ, HTATSF1, KCNAB2, KCTD9, KRT222, LCA5, LDLRAD4, LPAR5, LRRTM4, MAPK7, MARK1, MCF2L2, MED14, MMP16, MRFAP1, MRPS15, MYRIP, NBAS, NCAN, NEUROG2, NFASC,
NFE2L3, NFIX, OTOGL, OXR1, PALS2, PCM1, PCMTD1, PGAP1, PHF20L1, PHKA2, PHRF1, PIK3R1, PIK3R3, PLEKHA6, PRDX6, PRKCZ, PROX1, PTER, RGS17, RIMS2, RUNX1T1, SCN2A, SEC14L5, SEMA5A, SEMA6D,
SGIP1, SHISA9, SMPD3, SORBS1, ST8SIA3, SULF1, TADA3, TCF3, TCN2, THYN1, TMEM168, TNFRSF19, TRAPPC8, TSPAN13, TTBK2, TTN, USP28, USP9X, VDAC2, WHAMM, WIPF2, ZBTB16, ZFHX4, ZMAT4, ZNF160,
ZNF839

Targets supported by HITS-CLIP, Luciferase Reporter Assay (1):
- MATR3 (matrin 3)

Targets supported by HITS-CLIP, Luciferase Reporter Assay, Microarrays, Other, PAR-CLIP, RNA-Seq (2):
TLE4, TCF12

Targets supported by HITS-CLIP, Luciferase Reporter Assay, Microarrays, Other, PAR-CLIP, RNA-Seq, pSILAC (1):
DHX40

Targets supported by HITS-CLIP, Luciferase Reporter Assay, Microarrays, Other, PAR-CLIP, RNA-Seq, pSILAC, qCLASH (1):
- PKN2 (protein kinase N2)

Targets supported by HITS-CLIP, Luciferase Reporter Assay, Microarrays, Other, RNA-Seq (1):
HIVEP2

Targets supported by HITS-CLIP, Luciferase Reporter Assay, Microarrays, Other, RNA-Seq, pSILAC (1):
SDCBP

Targets supported by HITS-CLIP, Luciferase Reporter Assay, Microarrays, pSILAC (1):
SMAD1

Targets supported by HITS-CLIP, Luciferase Reporter Assay, Other, PAR-CLIP (1):
CARHSP1

Targets supported by HITS-CLIP, Luciferase Reporter Assay, Other, PAR-CLIP, RNA-Seq (1):
RAPGEF2

Targets supported by HITS-CLIP, Luciferase Reporter Assay, Other, PAR-CLIP, RNA-Seq, qCLASH (1):
- SAP30L (SAP30 like)

Targets supported by HITS-CLIP, Luciferase Reporter Assay, Other, PAR-CLIP, Western Blot, qPCR (1):
TP53INP1

Targets supported by HITS-CLIP, Luciferase Reporter Assay, PAR-CLIP (1):
- MAP3K14 (mitogen-activated protein kinase kinase kinase 14)

Targets supported by HITS-CLIP, Microarrays (19):
- FAT4 (FAT atypical cadherin 4)
- HAUS6 (HAUS augmin like complex subunit 6)
- LIMCH1 (LIM and calponin homology domains 1)
- UBA6 (ubiquitin like modifier activating enzyme 6)
- MPDZ (multiple PDZ domain crumbs cell polarity complex component)
- RAB3B (RAB3B, member RAS oncogene family)
- CACNB4 (calcium voltage-gated channel auxiliary subunit beta 4)
- TRMT1L (tRNA methyltransferase 1L)
- DSEL (dermatan sulfate epimerase like)
- ZFP36L2 (ZFP36 like 2 zinc finger CCCH-type)
- SLITRK4 (SLIT and NTRK like family member 4)
- ZIC2 (Zic family zinc finger 2)
- SESTD1 (SEC14 and spectrin domain containing 1)
- PABIR1 (PP2A Aalpha (PPP2R1A) and B55A (PPP2R2A) interacting phosphatase regulator 1)
- LARP4 (La ribonucleoprotein 4)
- JAK2 (Janus kinase 2)
- G3BP2 (G3BP stress granule assembly factor 2)
- LRRC8A (leucine rich repeat containing 8 VRAC subunit A)
- PKP4 (plakophilin 4)

Targets supported by HITS-CLIP, Microarrays, Other, PAR-CLIP, RNA-Seq, pSILAC (1):
- KRAS (KRas proto-oncogene, GTPase)

Targets supported by HITS-CLIP, Microarrays, Other, RNA-Seq (1):
YWHAZ

Targets supported by HITS-CLIP, Microarrays, PAR-CLIP (10):
- AMFR (autocrine motility factor receptor)
- FEM1C (fem-1 homolog C)
- HIPK1 (homeodomain interacting protein kinase 1)
- MAPK1 (mitogen-activated protein kinase 1)
- NF2 (NF2, moesin-ezrin-radixin like (MERLIN) tumor suppressor)
- OGT (O-linked N-acetylglucosamine (GlcNAc) transferase)
- PATZ1 (POZ/BTB and AT hook containing zinc finger 1)
- RELCH (RAB11 binding and LisH domain, coiled-coil and HEAT repeat containing)
- SLC35A3 (solute carrier family 35 member A3)
- STIP1 (stress induced phosphoprotein 1)

Targets supported by HITS-CLIP, Microarrays, PAR-CLIP, RNA-Seq (8):
- ATP6V1G1 (ATPase H+ transporting V1 subunit G1)
- IL6ST (interleukin 6 cytokine family signal transducer)
- NR1D2 (nuclear receptor subfamily 1 group D member 2)
- RC3H2 (ring finger and CCCH-type domains 2)
- TMEM250 (transmembrane protein 250)
- SLC12A6 (solute carrier family 12 member 6)
- NF1 (neurofibromin 1)
- MIER3 (MIER family member 3)

Targets supported by HITS-CLIP, Microarrays, PAR-CLIP, RNA-Seq, pSILAC (3):
- ARL5B (ARF like GTPase 5B)
- GNAS (GNAS complex locus)
- ATP6V1C1 (ATPase H+ transporting V1 subunit C1)

Targets supported by HITS-CLIP, Microarrays, PAR-CLIP, RNA-Seq, pSILAC, qCLASH (1):
- EGFR (epidermal growth factor receptor)

Targets supported by HITS-CLIP, Microarrays, PAR-CLIP, pSILAC (3):
ADAM10, RAD1, FAR1

Targets supported by HITS-CLIP, Microarrays, PAR-CLIP, pSILAC, qCLASH (2):
- PNPT1 (polyribonucleotide nucleotidyltransferase 1)
- TRIO (trio Rho guanine nucleotide exchange factor)

Targets supported by HITS-CLIP, Microarrays, PAR-CLIP, qCLASH (1):
- FOSL2 (FOS like 2, AP-1 transcription factor subunit)

Targets supported by HITS-CLIP, Microarrays, RNA-Seq (8):
EIF5A2, GMCL1, LPP, MOB4, PCDHAC2, PTP4A1, SORT1, YIPF5
